chloride ion binding
Canis lupus familiaris, Gene Ontology annotations

Binding to a chloride ion (Cl-).

Identifier: GO:0031404
Synonyms: chloride binding; Cl- ion binding
Parent terms: is a anion binding
Aspect: molecular function
Evidence codes: IEA electronic annotation

Genes annotated directly: enables, IEA (6):
- NUDT16 (nudix hydrolase 16)
- TDG (thymine DNA glycosylase)
- ACE (angiotensin I converting enzyme)
- NQO2 (N-ribosyldihydronicotinamide:quinone dehydrogenase 2)
- NPR3 (natriuretic peptide receptor 3)
- WNK4 (WNK lysine deficient protein kinase 4)
